Relations of Homo sapiens COA1 in curated interaction databases, through Pathway Commons

COA1 interacts with ACAD9 (IntAct/BioGRID) [PMID 28514442, 32877691, 33961781]; ATAD3A (IntAct) [PMID 22453275]; ATP2A1 (BioGRID) [PMID 33961781]; CHRNA4 (BioGRID) [PMID 33961781]; COA3 (IntAct) [PMID 23260140]; COA6 (BioGRID) [PMID 22356826]; COPS6 (IntAct/BioGRID) [PMID 21145461]; COX17 (BioGRID) [PMID 22356826]; CRLF2 (BioGRID) [PMID 33961781]; ECSIT (IntAct/BioGRID) [PMID 26186194, 28514442, 33961781]; HNF4A (BIND) [PMID 14988562]; HTR3A (IntAct/BioGRID) [PMID 28514442, 33961781]; ITFG1 (BioGRID) [PMID 25437307]; KDSR (BioGRID) [PMID 33961781]; MAGEA8 (BioGRID) [PMID 33961781]; MCOLN3 (IntAct/BioGRID) [PMID 26186194, 28514442, 33961781]; MT-CO1 (IntAct) [PMID 23260140]; MYZAP (BioGRID) [PMID 26186194, 28514442, 33961781]; NCDN (BioGRID) [PMID 28561026]; NDUFAF1 (BioGRID) [PMID 33961781]; NDUFB8 (IntAct) [PMID 23260140]; NDUFC2 (BioGRID) [PMID 33961781]; P2RX1 (BioGRID) [PMID 33961781]; PHLPP1 (BioGRID) [PMID 24145035]; PIPSL (BioGRID) [PMID 33961781].
COA1 interacts with POLR2M (IntAct/BioGRID) [PMID 26186194, 28514442, 33961781]; RFWD3 (BioGRID) [PMID 21504906]; RNF185 (IntAct/BioGRID) [PMID 28514442, 33961781]; SLC22A4 (BioGRID) [PMID 33961781]; SLC23A2 (BioGRID) [PMID 26186194]; SLC9A6 (IntAct/BioGRID) [PMID 28514442, 33961781]; STK4 (IntAct) [PMID 23386615]; SURF1 (IntAct) [PMID 23260140]; TIMM21 (IntAct) [PMID 23260140]; TP53 (BioGRID) [PMID 31152661]; TTYH1 (BioGRID) [PMID 33961781]; ZACN (IntAct/BioGRID) [PMID 26186194, 28514442, 33961781].
COA1 is in a complex with ACAD9 (IntAct) [PMID 14681455, 32320651]; CMC1 (CORUM) [PMID 23260140]; COA3 (CORUM) [PMID 23260140]; COX14 (CORUM) [PMID 23260140]; COX15 (CORUM) [PMID 23260140]; COX16 (CORUM) [PMID 23260140]; COX4I1 (CORUM) [PMID 23260140]; COX5A (CORUM) [PMID 23260140]; COX6C (CORUM) [PMID 23260140]; ECSIT (IntAct) [PMID 14681455, 32320651]; MT-CO1 (CORUM) [PMID 23260140]; MT-CO2 (CORUM) [PMID 23260140]; MT-CO3 (CORUM) [PMID 23260140]; NDUFAF1 (IntAct) [PMID 14681455, 32320651]; SURF1 (CORUM) [PMID 23260140]; TIMM21 (CORUM) [PMID 23260140]; TMEM126B (IntAct) [PMID 14681455, 32320651]; TMEM186 (IntAct) [PMID 14681455, 32320651].